Transcription factor: Atf1 (activating transcription factor 1)
Species: Mus musculus
Database: TFLink, small-scale evidence

Targets (24):
- Tgm1 (transglutaminase 1, K polypeptide): inferred by curator [TRED]; PMID 17202159
- Ccnd3 (cyclin D3): inferred by curator [TRED]; PMID 17202159
- Slc20a1 (solute carrier family 20, member 1): inferred by curator [TRED]; PMID 17202159
- Fos (Fos proto-oncogene, AP-1 transcription factor subunit): inferred by curator [TRED]; PMID 17202159
- Stat3 (signal transducer and activator of transcription 3): inferred by curator [TRED]; PMID 17202159
- Pdha2 (pyruvate dehydrogenase E1 alpha 2): inferred by curator [TRED]; PMID 17202159
- Tgfb2 (transforming growth factor, beta 2): inferred by curator [TRED]; PMID 17202159
- Myh10 (myosin, heavy polypeptide 10, non-muscle): inferred by curator [TRED]; PMID 17202159
- Cebpb (CCAAT/enhancer binding protein beta): inferred by curator [TRED, TRRUST]; PMID 17202159, 14593102, 29087512
- Ptgs2 (prostaglandin-endoperoxide synthase 2): inferred by curator [TRED]; PMID 17202159
- Rb1 (RB transcriptional corepressor 1): inferred by curator [TRED]; PMID 17202159
- Osgep (O-sialoglycoprotein endopeptidase): inferred by curator [TRED]; PMID 17202159
- Apex1 (apurinic/apyrimidinic endonuclease 1): inferred by curator [TRED]; PMID 17202159
- Brca2 (breast cancer 2, early onset): inferred by curator [TRED]; PMID 17202159
- Sfrp4 (secreted frizzled-related protein 4): inferred by curator [TRED]; PMID 17202159
- Thbs1 (thrombospondin 1): inferred by curator [TRED]; PMID 17202159; inferred by curator [TRRUST]; PMID 9371503, 29087512
- Yy1 (YY1 transcription factor): inferred by curator [TRED]; PMID 17202159
- Hspa5 (heat shock protein family A (Hsp70) member 5): inferred by curator [TRED, TRRUST]; PMID 17202159, 29087512, 12871976
- Tgfbr2 (transforming growth factor, beta receptor II): inferred by curator [TRED]; PMID 17202159
- Nr4a1 (nuclear receptor subfamily 4, group A, member 1): inferred by curator [TRED]; PMID 17202159
- Nudt1 (nudix hydrolase 1): inferred by curator [TRED, TRRUST]; PMID 17202159, 29087512, 11314867
- Cebpd (CCAAT/enhancer binding protein delta): inferred by curator [TRED]; PMID 17202159
- Eef2 (eukaryotic translation elongation factor 2): inferred by curator [TRED]; PMID 17202159
- Pcna (proliferating cell nuclear antigen): inferred by curator [TRED]; PMID 17202159
